Relations of Homo sapiens TMEM9B in curated interaction databases, through Pathway Commons

TMEM9B interacts with ABCA2 (BioGRID) [PMID 33961781]; ABCA3 (IntAct/BioGRID) [PMID 28514442, 33961781]; ABCB9 (IntAct/BioGRID) [PMID 28514442, 33961781]; ABCC2 (BioGRID) [PMID 33961781]; ACVR1B (BioGRID) [PMID 33961781]; ACVR2A (BioGRID) [PMID 33961781]; ADCY3 (BioGRID) [PMID 33961781]; ADGRF1 (BioGRID) [PMID 33961781]; ANKLE2 (BioGRID) [PMID 33961781]; ARFGEF1 (BioGRID) [PMID 33961781]; ARFGEF2 (IntAct/BioGRID) [PMID 28514442, 33961781]; ATP13A3 (BioGRID) [PMID 33961781]; ATP1A3 (BioGRID) [PMID 33961781]; ATP2C1 (BioGRID) [PMID 33961781]; ATRN (BioGRID) [PMID 33961781]; AXL (BioGRID) [PMID 33961781]; BIRC2 (IntAct/BioGRID) [PMID 28514442, 33961781]; BMPR1A (BioGRID) [PMID 33961781]; BNIP1 (BioGRID) [PMID 33961781]; C1orf43 (IntAct/BioGRID) [PMID 28514442, 33961781]; CDKAL1 (BioGRID) [PMID 33961781]; CHRNB4 (BioGRID) [PMID 33961781]; CIB1 (BioGRID) [PMID 33961781]; CLCN3 (IntAct/BioGRID) [PMID 28514442, 33961781]; CLCN4 (BioGRID) [PMID 33961781].
TMEM9B interacts with CLCN5 (IntAct/BioGRID) [PMID 28514442, 33961781]; CLEC2D (IntAct/BioGRID) [PMID 28514442]; CTPS2 (BioGRID) [PMID 33961781]; CYP51A1 (BioGRID) [PMID 33961781]; DCAKD (IntAct/BioGRID) [PMID 28514442, 33961781]; DDX24 (IntAct/HPRD) [PMID 16169070]; DNAJC13 (IntAct/BioGRID) [PMID 28514442, 33961781]; DNM1 (IntAct/BioGRID) [PMID 28514442, 33961781]; DNM2 (IntAct/BioGRID) [PMID 28514442, 33961781]; DNM3 (IntAct/BioGRID) [PMID 28514442, 33961781]; ELAVL1 (BioGRID) [PMID 19322201]; ENTREP3 (IntAct/BioGRID) [PMID 28514442, 33961781]; EPHX1 (BioGRID) [PMID 33961781]; ESYT1 (BioGRID) [PMID 33961781]; FANCI (BioGRID) [PMID 33961781]; FASTKD1 (BioGRID) [PMID 33961781]; FKBP6 (IntAct/BioGRID) [PMID 32296183]; FKBP8 (BioGRID) [PMID 33961781]; FLVCR1 (IntAct/BioGRID) [PMID 28514442, 33961781]; FNDC3B (BioGRID) [PMID 33961781]; FRMD5 (BioGRID) [PMID 33961781]; FZD7 (BioGRID) [PMID 33961781]; GGA1 (IntAct/BioGRID) [PMID 28514442, 33961781]; HEATR1 (BioGRID) [PMID 33961781]; HNRNPH1 (BioGRID) [PMID 26760575].
TMEM9B interacts with INTS2 (BioGRID) [PMID 33961781]; INTS5 (BioGRID) [PMID 33961781]; IPO11 (BioGRID) [PMID 33961781]; ITPRIPL2 (BioGRID) [PMID 33961781]; JPH1 (IntAct/BioGRID) [PMID 28514442, 33961781]; MAN1B1 (BioGRID) [PMID 33961781]; MON2 (BioGRID) [PMID 33961781]; MYADM (IntAct/BioGRID) [PMID 28514442, 33961781]; NBAS (BioGRID) [PMID 33961781]; NOTCH2 (BioGRID) [PMID 33961781]; ODR4 (BioGRID) [PMID 33961781]; OSBPL5 (BioGRID) [PMID 33961781]; OSBPL8 (BioGRID) [PMID 33961781]; PDZD8 (IntAct/BioGRID) [PMID 28514442, 33961781]; PKMYT1 (BioGRID) [PMID 33961781]; PLEKHH3 (BioGRID) [PMID 33961781]; PPP1R15B (BioGRID) [PMID 33961781]; PRKD2 (BioGRID) [PMID 33961781]; PTPN1 (BioGRID) [PMID 33961781]; RETSAT (BioGRID) [PMID 33961781]; RHBDF2 (BioGRID) [PMID 33961781]; RIF1 (IntAct/BioGRID) [PMID 28514442, 33961781]; RINT1 (BioGRID) [PMID 33961781]; RNF213 (BioGRID) [PMID 33961781]; RPN2 (BioGRID) [PMID 34079125].
TMEM9B interacts with RUSF1 (BioGRID) [PMID 33961781]; SIDT2 (BioGRID) [PMID 33961781]; SLC12A4 (BioGRID) [PMID 33961781]; SLC1A1 (BioGRID) [PMID 33961781]; SREBF1 (BioGRID) [PMID 33961781]; SREBF2 (BioGRID) [PMID 33961781]; STARD3 (BioGRID) [PMID 33961781]; STX10 (BioGRID) [PMID 33961781]; STX18 (BioGRID) [PMID 33961781]; STX5 (BioGRID) [PMID 33961781]; STX6 (BioGRID) [PMID 33961781]; SUN1 (BioGRID) [PMID 33961781]; SYVN1 (BioGRID) [PMID 33961781]; TAP1 (BioGRID) [PMID 33961781]; TBL2 (BioGRID) [PMID 33961781]; TEX264 (BioGRID) [PMID 33961781]; TFB2M (BioGRID) [PMID 33961781]; TGFBR1 (BioGRID) [PMID 33961781]; TMEM200A (BioGRID) [PMID 33961781]; TMEM63B (BioGRID) [PMID 33961781]; TMEM9 (BioGRID) [PMID 33961781]; TNFAIP2 (BioGRID) [PMID 33961781]; TRAF2 (IntAct/BioGRID) [PMID 28514442]; TRDN (IntAct/BioGRID) [PMID 28514442, 33961781]; TRIM13 (BioGRID) [PMID 33961781].
TMEM9B interacts with TUBGCP4 (BioGRID) [PMID 33961781]; TYW1 (BioGRID) [PMID 33961781]; UFL1 (BioGRID) [PMID 33961781]; UFSP2 (BioGRID) [PMID 33961781]; VANGL2 (IntAct/BioGRID) [PMID 28514442, 33961781]; VPS45 (BioGRID) [PMID 33961781]; VRK2 (BioGRID) [PMID 33961781]; VTI1A (BioGRID) [PMID 33961781]; YIF1A (IntAct/BioGRID) [PMID 28514442].